# short stature, facial dysmorphism, and skeletal anomalies with or without cardiac anomalies 1

Organism: Caenorhabditis elegans
Source: Alliance of Genome Resources disease annotations
Evidence codes: IEA electronic annotation

A syndrome characterized by distinctive facial features including midface retrusion, short upturned nose, long philtrum, high-arched or cleft palate, and variable degrees of micrognathia and dental crowding with keletal anomalies including patterning defects of the axial skeleton, characterized by 11 pairs of ribs and brachydactyly of the fifth ray that has material basis in heterozygous mutation in the BMP2 gene on chromosome 20p12.

Associated genes (1):
- dbl-1 (Protein dbl-1): implicated via orthology, IEA based on BMP2 (Hsa)

Identifier: DOID:0060989
Synonyms: SSFSC1
Parent terms: is a autosomal dominant disease; is a Short Stature, Facial Dysmorphism, and Skeletal Anomalies with or without Cardiac Anomalies
